epithelial cell migration, open tracheal system
Drosophila melanogaster, Gene Ontology annotations

The orderly movement of epithelial cells during development of an open tracheal system. An example of this is found in Drosophila melanogaster.

Identifier: GO:0007427
Parent terms: is a epithelial cell migration; part of open tracheal system development
Aspect: biological process
Evidence codes: IGI genetic interaction; IMP mutant phenotype; TAS traceable author statement

Genes annotated directly (36):
- Vhl (von Hippel-Lindau): involved in, IMP PMID:20516215
- rib (ribbon): involved in, IMP PMID:11532922; IMP PMID:11731471
- AdamTS-A (ADAM metallopeptidase with thrombospondin type 1 motif A): involved in, IMP PMID:23536567
- ksr (kinase suppressor of ras): involved in, IMP PMID:16326394
- sli (slit): involved in, IMP PMID:15229181
- dpp (decapentaplegic): involved in, IMP PMID:9226445
- Akt (Akt kinase): involved in, IMP PMID:14525946
- shi (shibire): involved in, IMP PMID:14630942; IMP PMID:20516215
- pnt (pointed): involved in, IMP PMID:16326394; IMP PMID:20516215
- dysf (dysfusion): involved in, IMP PMID:16914738
- Hakai (hakai): involved in, IMP PMID:19682089
- kni (knirps): involved in, TAS PMID:10943305
- Shc (SHC-adaptor protein): involved in, IMP PMID:16326394
- ru (roughoid): involved in, IMP PMID:15229181
- Sdc (Syndecan): involved in, IMP PMID:21836636
- hh (hedgehog): involved in, IMP PMID:11290298
- dlp (dally-like): involved in, IGI with bnl PMID:17959166
- knrl (knirps-like): involved in, TAS PMID:10943305
- Sos (Son of sevenless): involved in, IMP PMID:16326394
- awd (abnormal wing discs): involved in, IMP PMID:14630942; IMP PMID:20516215
- stumps (stumps): involved in, IMP PMID:10224263; IGI with btl PMID:11714681; IMP PMID:15082772; IMP PMID:16326394; 1 more
- cnk (connector enhancer of ksr): involved in, IMP PMID:16326394
- Raf (Raf oncogene): involved in, IGI with btl PMID:8125257
- sr (stripe): involved in, IGI with bnl PMID:12453464; IMP PMID:12453464
- dally (division abnormally delayed): involved in, IGI with dlp PMID:17959166
- esg (escargot): involved in, IMP PMID:9012491
- Mhc (Myosin heavy chain): involved in, IMP PMID:17603108
- apt (apontic): involved in, IMP PMID:9384592
- csw (corkscrew): involved in, IMP PMID:8948575
- Ras85D (Ras oncogene at 85D): involved in, IMP PMID:16326394; IGI with btl PMID:8125257
- btl (breathless): involved in, IMP PMID:11714681; IMP PMID:12194851; IMP PMID:1325393; IMP PMID:16326394; 6 more
- sgl (sugarless): involved in, IGI with btl PMID:10433902; IMP PMID:10433902
- bnl (branchless): involved in, IMP PMID:12194851; IMP PMID:17959166; IMP PMID:24651658
- Stam (Signal transducing adaptor molecule): involved in, IMP PMID:17603108
- sfl (sulfateless): involved in, IGI with btl PMID:10433902; IMP PMID:10433902
- drk (downstream of receptor kinase): involved in, IMP PMID:16326394
